GOBP_DOUBLE_STRAND_BREAK_REPAIR_VIA_NONHOMOLOGOUS_END_JOINING
Homo sapiens, MSigDB 2026.2.Hs, GO biological process

double-strand break repair via nonhomologous end joining

Exact source: GO:0006303

Members (71):
APLF, ASTE1, ATM, ATP23, AUNIP, CYREN, DCLRE1A, DCLRE1B, DCLRE1C, DNTT, ERCC1, ERCC4, ERCC6, ERCC6L2, ERCC8, FH, HELQ, HMCES, HMGA2, HMGB1, HMGB2, HSF1, IFFO1, KDM2A, KDM4D,
KMT5B, KMT5C, LIG3, LIG4, LMNA, MAD2L2, MRE11, MRNIP, NBN, NHEJ1, NUDT16L1, PARP3, PAXX, PLK1, PNKP, POLA1, POLB, POLL, POLM, POLQ, POT1, PRKDC, PRPF19, PSMD14, RHNO1,
RIF1, RNF168, RNF8, SETMAR, SHLD1, SHLD2, SHLD3, SMARCAL1, SMCHD1, TFIP11, TOP2B, TOPBP1, TP53BP1, USP51, UVRAG, WRAP53, XRCC1, XRCC4, XRCC5, XRCC6, ZBTB7A
